Organism: Mus musculus
Source: Rat Genome Database disease ontology annotations
Evidence codes: IAGP association of genotype and phenotype; IEP expression pattern; ISO sequence orthology

Genes annotated directly (17):
- Akap10 (A kinase anchor protein 10): ISO from ClinVar PMID:25741868
- Ank2 (ankyrin 2, brain): ISO from ClinVar PMID:25741868
- Ankrd11 (ankyrin repeat domain 11): ISO from ClinVar PMID:25741868
- Cacna1c (calcium channel, voltage-dependent, L type, alpha 1C subunit): ISO from ClinVar PMID:25741868
- Cacna1d (calcium channel, voltage-dependent, L type, alpha 1D subunit): ISO from CTD PMID:26831068
- Casq2 (calsequestrin 2): ISO from ClinVar PMID:25741868
- Egr1 (early growth response 1): IEP PMID:15809371
- Kcnj5 (potassium inwardly-rectifying channel, subfamily J, member 5): ISO from CTD PMID:26831068
- Kcnq1 (potassium voltage-gated channel, subfamily Q, member 1): ISO from ClinVar PMID:25741868
- Lmna (lamin A): ISO from CTD PMID:15996213
- Mtfmt (mitochondrial methionyl-tRNA formyltransferase): ISO from ClinVar PMID:21907147
- Myh6 (myosin, heavy polypeptide 6, cardiac muscle, alpha): ISO from ClinVar PMID:25741868
- Obsl1 (obscurin-like 1): ISO from ClinVar PMID:25741868
- Ryr2 (ryanodine receptor 2, cardiac): ISO from ClinVar PMID:23861362
- Scn10a (sodium channel, voltage-gated, type X, alpha): ISO from CTD PMID:20062061
- Scn5a (sodium channel, voltage-gated, type V, alpha): ISO from ClinVar PMID:25741868
- Sox6 (SRY (sex determining region Y)-box 6): IAGP PMID:10760285

Further genes annotated to more specific terms (27):
Adnp Ago2 Agt Agxt Creld1 Exosc5 Gja5 Gnai2 Gnb2 Hcn1 Hcn4 Irx5 Kcna5 Kcnj16 Kdm5b Kl Ldlr Mecp2 Nkx2-5 Nppa Pomc Rbm20 Snrnp200 Snta1 Syne1
Trpm4 Twnk

Disease: Heart Block
Impaired conduction of cardiac impulse that can occur anywhere along the conduction pathway, such as between the SINOATRIAL NODE and the right atrium (SA block) or between atria and ventricles (AV block). Heart blocks can be classified by the duration, frequency, or completeness of conduction block. Reversibility depends on the degree of structural or functional defects.
Identifier: DOID:9003163
Synonyms: Atrioventricular Dissociation; Atrioventricular Dissociations; Auriculo Ventricular Dissociation; Auriculo-Ventricular Dissociations; A V Dissociation; A-V Dissociations
Parent terms: is a Cardiac Arrhythmias
Child terms with annotated genes: atrioventricular block (15); atrial standstill 1 (3); sick sinus syndrome (13); CEREBELLAR ATAXIA, BRAIN ABNORMALITIES, AND CARDIAC CONDUCTION DEFECTS (1); Nonprogressive Heart Block (1); Sinoatrial Block (2); Bundle-Branch Block (5); Atrial Septal Defect with Atrioventricular Conduction Defects (1)
